# Charcot-Marie-Tooth disease type 2Y

Organism: Homo sapiens
Source: Alliance of Genome Resources disease annotations
Evidence codes: IAGP association of genotype and phenotype; IEA electronic annotation

A Charcot-Marie-Tooth disease type 2 that has material basis in heterozygous mutation in the VCP gene on chromosome 9p13.

Associated genes (1):
- VCP (valosin containing protein): implicated via orthology, IEA based on CDC48 (Sce) | implicated, IAGP

Identifier: DOID:0110168
Synonyms: autosomal dominant axonal Charcot-Marie-Tooth type 2Y; autosomal dominant Charcot-Marie-Tooth disease type 2 due to VCP mutation; CHARCOT-MARIE-TOOTH DISEASE, AXONAL, AUTOSOMAL DOMINANT, TYPE 2Y; Charcot-Marie-Tooth Disease, Axonal, Type 2Y; Charcot-Marie-Tooth neuropathy type 2Y; CMT2 due to VCP mutation
Parent terms: is a Charcot-Marie-Tooth disease type 2; is a autosomal dominant disease
